GO term: laminin-111 trimer
Species: Sus scrofa
Database: Gene Ontology annotations
Description: A laminin complex composed of alpha1, beta1 and gamma1 polypeptide chains.
Identifier: GO:0005606
Synonyms: laminin-1 complex; laminin-111 complex
Parent terms: is a laminin trimer
Aspect: cellular component
Evidence codes: IEA electronic annotation

Genes annotated directly (2):
- LAMA1 (laminin subunit alpha 1): part of, IEA
- LAMB1 (laminin subunit beta 1): part of, IEA
